Disease: Hypotrichosis
Species: Homo sapiens
Database: DisGeNET, curated associations
UMLS: C0020678
Class: Disease or Syndrome

Associated genes (6):
- KRT71 (keratin 71): score 0.60; CTD, GENOMICS_ENGLAND; 1 papers
- LPAR6 (lysophosphatidic acid receptor 6): score 0.50; CTD; 0 papers
- LIPH (lipase H): score 0.50; CTD; 1 papers
- RPL21 (ribosomal protein L21): score 0.40; CTD; 0 papers
- SNRPE (small nuclear ribonucleoprotein polypeptide E): score 0.40; CTD; 0 papers
- KRT74 (keratin 74): score 0.40; CTD; 0 papers
